# B cell activation (GO:0042113)

Organism: Danio rerio
Source: FishEnrichr library GO Biological Process GeneRIF
Set type: genes linked to the term through PubMed papers that mention both

Genes (10):
- 192346
- aicda (activation induced cytidine deaminase)
- bcl10 (BCL10 immune signaling adaptor)
- cd209 (CD209 molecule)
- cd79a (CD79a molecule, immunoglobulin-associated alpha)
- gdf6a (growth differentiation factor 6a)
- havcr1 (hepatitis A virus cellular receptor 1)
- ighz
- rag1 (recombination activating 1)
- tshr (thyroid stimulating hormone receptor)
